iModulon: MvfR iModulon
Species: Pseudomonas aeruginosa PAO1
Database: iModulonDB, dataset precise411
Regulator: MvfR
Function: PQS signalling
Category: Miscellaneous Metabolism
Overlap with the known regulon: precision 100%, recall 64%
Method: independent component analysis of an RNA expression compendium
Expression variance explained: 0.55%

Member genes:
- pqsA (PA0996): anthranilate--CoA ligase [Lipid transport and metabolism]
- pqsB (PA0997): hypothetical protein [Lipid transport and metabolism]
- pqsC (PA0998): hypothetical protein [Lipid transport and metabolism]
- pqsD (PA0999): 3-oxoacyl-ACP synthase [Lipid transport and metabolism]
- pqsE (PA1000): thioesterase PqsE [Function unknown]
- phnA (PA1001): anthranilate synthase component I [Amino acid transport and metabolism]
- phnB (PA1002): anthranilate synthase component II [Amino acid transport and metabolism]
